microRNA set: DNA Replication Pre-Initiation
Species: Homo sapiens
Database: miEAA, miRPathDB Reactome mature

microRNAs (13):
hsa-miR-6729-5p hsa-miR-100-5p hsa-miR-331-3p hsa-miR-34a-5p hsa-miR-324-5p hsa-miR-92a-3p hsa-miR-615-3p hsa-miR-651-3p hsa-miR-653-5p hsa-miR-193b-3p hsa-miR-99a-5p hsa-miR-4649-5p hsa-miR-186-5p
